microRNA set: NONHSAG019270
Species: Homo sapiens
Database: miEAA, NPInter mature

microRNAs (36):
- hsa-miR-100-5p
- hsa-miR-103a-2-5p
- hsa-miR-106a-3p
- hsa-miR-106b-3p
- hsa-miR-10a-3p
- hsa-miR-10b-3p
- hsa-miR-1249-3p
- hsa-miR-125a-3p
- hsa-miR-125b-5p
- hsa-miR-1271-3p
- hsa-miR-1298-5p
- hsa-miR-16-1-3p
- hsa-miR-186-3p
- hsa-miR-205-5p
- hsa-miR-20b-3p
- hsa-miR-217-5p
- hsa-miR-28-3p
- hsa-miR-299-3p
- hsa-miR-3139
- hsa-miR-3167
- hsa-miR-3184-3p
- hsa-miR-370-3p
- hsa-miR-423-5p
- hsa-miR-4319
- hsa-miR-450a-1-3p
- hsa-miR-4676-3p
- hsa-miR-4782-5p
- hsa-miR-486-3p
- hsa-miR-519d-3p
- hsa-miR-526b-3p
- hsa-miR-532-3p
- hsa-miR-6893-3p
- hsa-miR-708-3p
- hsa-miR-874-3p
- hsa-miR-876-5p
- hsa-miR-93-3p
